# regulation of osteoclast development

Organism: Homo sapiens
Source: Gene Ontology annotations
Aspect: biological process
Evidence codes: IBA biological aspect of ancestor; IMP mutant phenotype

Any process that modulates the frequency, rate or extent of osteoclast development.

Genes annotated directly (2):
- SIGLEC15 (sialic acid binding Ig like lectin 15): involved in, IBA
- NOTCH2 (notch receptor 2): involved in, IMP PMID:29149593

Further genes annotated to more specific terms (5):
- FBN1 (fibrillin 1)
- FBXW7 (F-box and WD repeat domain containing 7)
- LILRB1 (leukocyte immunoglobulin like receptor B1)
- LTF (lactotransferrin)
- TYROBP (transmembrane immune signaling adaptor TYROBP)

Identifier: GO:2001204
Synonyms: regulation of osteoclast cell development
Parent terms: is a regulation of hemopoiesis
Regulates: regulates osteoclast development
Child terms with annotated genes: negative regulation of osteoclast development (4); positive regulation of osteoclast development (1)
